# Autosomal Recessive Syndrome of Syndactyly, Undescended Testes and Central Nervous System Defects

Organism: Rattus norvegicus
Source: Rat Genome Database disease ontology annotations
Evidence codes: ISO sequence orthology

Genes annotated directly (1):
- Fbln1 (fibulin 1): ISO from ClinVar

Identifier: DOID:9004662
Parent terms: is a syndactyly; is a cryptorchidism; is a central nervous system disease
